PMC12646653-jci-135-186287-s231.pdf-18-GATA5_GATA5
Homo sapiens, Harmonizome dataset Rummagene Transcription Factor Associations 2026

Study: PMC12646653
Set type: transcription factor
Association: gene-transcription factor associations from automated text-mining of biomedical literature
Measurement: association by text-mining

Genes (18):
- LTBP3 (latent transforming growth factor beta binding protein 3)
- LRP1 (LDL receptor related protein 1)
- PRKG1 (protein kinase cGMP-dependent 1)
- LTBP4 (latent transforming growth factor beta binding protein 4)
- MFAP5 (microfibril associated protein 5)
- NPR3 (natriuretic peptide receptor 3)
- PLOD1 (procollagen-lysine,2-oxoglutarate 5-dioxygenase 1)
- MYH11 (myosin heavy chain 11)
- PLOD3 (procollagen-lysine,2-oxoglutarate 5-dioxygenase 3)
- MYLK (myosin light chain kinase)
- KDR (kinase insert domain receptor)
- PMEPA1 (prostate transmembrane protein, androgen induced 1)
- IPO8 (importin 8)
- MAT2A (methionine adenosyltransferase 2A)
- LTBP2 (latent transforming growth factor beta binding protein 2)
- NOTCH1 (notch receptor 1)
- PRDM5 (PR/SET domain 5)
- LOX (lysyl oxidase)
